# GOBP_CELLULAR_RESPONSE_TO_STRESS

Organism: Mus musculus
Source: MSigDB 2026.2.Mm, GO biological process

cellular response to stress

Members (1955):
Lrig2, Poli, Dnajb14, Ep300, Pik3cb, Ube2j2, Zranb3, Bnip3, Cfl1, Prkag1, Endod1, Aste1, Cpeb2, Hgf, Sod2, Dek, Card9, Pycr1, Epo, Trpc2, Tnfrsf11a, Notch1, Rfwd3, Ube2g2, Cpeb1,
Sdf2l1, Ccnd1, Map2k3, Ucp1, Lonp1, Aifm1, Clpb, Nupr1, Smchd1, Actl6b, Gck, Ywhae, Tmtc3, Prdx2, Rad51d, Rsl1d1, Tmem109, Mettl3, Rev1, Immp2l, Mcm6, Optn, Fcgr2b, Pold1, Tlr4,
Ern1, Trem2, Gfi1, Zbtb38, Chac1, Chek2, Brme1, Nck2, Ddx5, Nup160, Eya2, Pot1b, Mirlet7f-1, Pkd2, Rragc, Ercc5, Ubqln2, Kat6a, Itfg2, Cybb, Serp1, Apaf1, Arg2, Nucks1, Trp53,
Sel1l, Mael, Msl2, Trip12, Srf, Fmn2, Rps25, Lig4, Fignl2, Taok2, Fbxw7, Sar1b, Akr1b1, Pbk, Nono, Bag3, Mir9-3, 4933438K21Rik, Pick1, Mastl, Ubxn6, Meak7, Nop53, Polg, Wdr45,
Igf1r, Rtel1, Aptx, Fancm, Arl6ip5, Pla2r1, Nod2, Akirin2, Tnfrsf1a, Fto, Slc11a2, Usp47, Ppara, Rnf138, Tada3, Ufd1, Lrrk2, Hipk2, Mbtps2, Smc4, Atf6, Mapt, Kmt5a, Hltf, Rragb,
Atrip, Mms22l, Spdya, Igfbp6, B3gat1, Gadd45a, Aqp1, Fkbp1b, Cdk5, Gpx7, Foxo1, Hspa1a, Mapkapk5, Pcsk9, Glul, Slc39a13, Ptprs, Helb, Mirlet7d, Tigar, Pak6, Rnh1, Rec8, Casp12, Eif2ak4,
Wrap53, Aars1, Ang6, Kremen1, Upp1, Edem3, Ywhaz, Gps2, Rasgrf2, Kat5, Eif4ebp1, Ube2e2, Polr2i, Vcpip1, Xrcc6, Usp15, Cradd, Pjvk, Hspa5, Ccnb1, Nudt16l1, Ypel3, Rnf7l, Crip1, Mapkap1,
Snw1, Meaf6, Sycp3, Rnf126, Eid3, Taf6, Itpr1, Smc5, Stk24, Hrob, Ppp4r3c2, Twist1, Tnfrsf10b, Suv39h2, Map3k13, Xbp1, Pmp22, Cdkn1a, Thg1l, Agt, Actr2, Vrk3, Bclaf1, Dnm1l, Mgme1,
Gngt1, Stk26, Wnk3, Rora, Stox1, Glrx, Eif4g1, Spred1, Zfyve1, Rad18, Igtp, Pik3r4, Sprtn, Ung, Spire2, Rela, Pcna, Baz1b, Ogg1, Pnpt1, Slc8a3, Trpa1, Rnf145, Polm, Ngb,
Macrod1, Swsap1, Ripk2, Faap24, Dctpp1, Hspd1, Dhfr, Plk2, Bcl2l2, Mpnd, Sirt2, Yju2, Rbm38, Sphk1, Dhx36, Hipk1, Rxra, Arid1a, Eya4, Btg2, Pum2, Ackr3, Cul4a, Plk3, Egfr,
Get4, Rnf8, Rcn3, Oxr1, Rnf183, Dnajb2, Zfp36l1, Alkbh3, Mad2l2, Cdc5lrt8, Prnp, Dapk1, Becn2, Mapk1, Hnrnpl, Smdt1, Vasn, Mus81, Nrep, Mlh1, Xrcc2, Insig2, Tlk2, Mirlet7g, Pycard,
Fance, Pias1, Lars1, Pidd1, Eef1e1, Foxn3, Cr1l, E2f1, Chrna4, Cry1, Fxyd2, Slc38a2, Dnmt3a, Mtmr3, Hnrnpk, Pold2, Plscr1, Neil2, Fmr1, Atox1, Bbc3, Adrb2, Rad51, Pdia4, Ugt1a1,
Riox1, Hrk, Pdcl3, Atf6b, Elof1, Mir9-2, Plk5, Ubxn4, Pnpla8, Trim25, Taf5l, Topors, Pex2, Aff1, Parp3, Efhd1, Susd6, Canx, Slf1, Macrod2, Apc, Bmpr2, Ado, Nupr2, Dnajb12,
Zswim7, Mlh3, Atg5, Rnaseh2a, Prdx5, Tex15, Rgcc, Fos, Hdgfl2, Taok3, Ccdc13, Spi1, Alkbh7, Niban1, Serpinb6e, Rad21, Vegfa, Oprm1, Dmap1, Igf2bp1, Grm2, 4930447C04Rik, Rfc3, Msh6, Cbl,
Prkcd, Polh, Ptk2b, Man1a, Ddx11, Stxbp4, Pam, Spindoc, Pex10, Rasgrf1, Fxn, Mcm4, Dhrs2, Cers2, Zdhhc20, Cdc14b, Gabarap, Grm5, Bard1, Sik2, Psmd14, Tmx1, Mcm9, Cbx5, Ei24,
Herpud2, Cln3, Terb2, Grina, Bbs1, Tfeb, Ap5s1, Ubr5, Parp10, Dnajc3, Mfsd2a, Il18rap, Dnajc10, Zbtb7a, Mpo, Fignl1, Avpr1a, Pik3r2, Traip, Pak2, Wnt1, Ercc8, Adam8, Aqp2, Dele1,
Pdgfrb, Znhit1, Polk, Keap1, Kptn, Pak3, Fas, Neil3, Tmigd1, Stc2, Smarcad1, Pink1, Nr4a2, Opa1, Kdm2a, Alox5, Pdia2, Oser1, Smarca2, Il1a, Taf6l, Zdhhc16, Ube4a, Oprd1, Stx4a,
Trp73, Phlda3, Ang4, 4931406C07Rik, Lrrc8d, Braf, Nos3, Nrde2, Fyn, Rint1, Spo11, Cftr, Klf10, Cspg5, Slc1a2, Ccar2, Inava, Sigmar1, Chordc1, Ash2l, Terf2, Tbc1d24, Tldc2, Atf4, Impact,
Adam17, Ppp4r3a, Rad52, Ctnna1, Ube2a, Abi3, Bmp4, Dag1, Kdm4d, Vash1, Morf4l1, Hspb1, Prkch, Ufl1, Smarcd2, Txndc12, Plekha1, Adm, Yeats4, Pak5, Ube2w, Thy1, Daxx, Kcnk2, Fbxo6,
Kash5, Trex2, Amfr, Endog, Atad3a, Calr3, Mag, Map2k2, Ptgis, Slc4a11, Sfr1, Hmox1, Sox4, Mapk9, Gas6, Foxo3, Mgmt, Mtarc2, Phf13, Fbxo45, Eya1, Rad50, Pnp, Fbp1, Abl1,
Poldip2, G6pdx, Sirpa, Chl1, Mybbp1a, Setmar, Socs5, Rbm11, Crhr2, Brsk2, Rpain, Cenpx, Usp16, Slx1b, Mir434, Ddb2, Ube2b, Slc7a5, Shld3, Gigyf2, Ang, Mcm7, Mcrs1, Pycr2, Cul4b,
Esco2, Atxn7, Txndc2, Hyou1, Usp14, Romo1, Rnf152, Tbx3, Ppp4c, Net1, Nsd2, Alb, Nr1h3, Rpl26, Slc25a14, Sdhd, Gnb1, Actl6a, Gtf2h4, Cd36, Sin3a, Prkd1, Polb, Skil, Cntf,
Clspn, Rmi2, Bmal1, Aim2, Ezh2, Slu7, Tmub2, G6pd2, Smarcb1, Bmpr1a, Zfp217, Aen, Mgst1, Ubxn1, Crebbp, Trpv4, Cul3, Cep63, Vkorc1l1, Trim13, Npepps, Bex1, Spidr, Mios, Wdr24,
Ube2n, Seh1l, Tsc2, Zc3h12a, Wfs1, Ints7, Atg7, Bad, Nf1, Rhno1, Tgfb2, Gata6, Inhba, Commd1, Nbr1, Cidea, Usp9x, Nuggc, Rock2, Csprs, Mapk14, Taf10, Rhoa, Trib3, Rtn4r,
Mpg, Brcc3, Atg14, Hp1bp3, Cdkn2d, Sf3b3, Sod3, Inip, Car2, Has2, Rpa2, Tfap4, Moap1, Pierce1, Recql5, Epha2, Bach1, Svip, Zfp830, Derl1, Pole2, Cadps2, Brd8, Erlin2, Kin,
Nuak2, Axl, Kdm6a, Gorasp2, Scap, Myh13, Pole3, Fcor, Cep290, Fancd2, Marf1, Cbx1, Mapk11, Slc34a1, Aktip, Mre11a, Sirt7, Zbtb8os, Ufm1, Npas4, Wdr59, Helq, Lrrc8e, Clec16a, Pex12,
Mtarc1, Tmco1, Ninj1, Mcm5, Exo1, Xpc, Saxo1, Wipi1, Cops3, Senp2, Smarcd1, Psmc6, Erbb2, Smpd3, Alox15, Taf7, Macroh2a1, Rfc2, Ddit4, Spp1, Eepd1, Omg, Sem1, Ggt1, Pcgf2,
Zmiz1, Tnks1bp1, Elapor1, Nrros, Prdx3, Pwwp3a, Ppif, Atg13, Rbl1, Uchl3, Tfpt, Hus1, Flywch1, Clcn2, Rtn4, Rtcb, Hmgn1, Arhgef10l, Rhob, Fbln5, Htra2, Stub1, Sqstm1, Nqo1, Rfc1,
Nck1, Chd2, Hic1, Drd1, Fam168a, Cdc5l, Smarcc1, Atrx, Vrk2, Spop, Ndnf, Parp6, Rbbp8, Aatf, Tbx2, Usp10, Zfp365, Prdx1, Ino80d, Slc7a11, Tmbim6, P4hb, Stat3, Gm42742, Bcl2,
Mtr, Msh4, Rps3, Cdk5rap3, Crebrf, Spred2, Abl2, Aqp5, Taf12, Mir204, Brca1, Eif2ak1, Myc, Tsnax, C1qbp, Rev3l, Isl1, Egln3, Pak4, Lamb2, Pik3r1, D130043K22Rik, Nudt15, Zkscan3, Rexo4,
Jun, Hspa8, Mat2a, Ang2, Tfec, Nr1h2, Fancb, Kat2b, Sesn2, Sesn3, Kcmf1, Abcc1, Rrm1, Ambp, Ube2t, Gch1, Jund, Asns, Fnip2, Lipe, Aldh3b1, Chchd4, Map3k5, Hsp90ab1, Alkbh8,
Tnf, Rps6ka6, Ubxn10, Ap5z1, Hsf3, Rtn4rl1, Bcap31, Prkdc, Tmem33, Smarce1, Manf, Scara5, Nedd4, Ins2, Klhl22, Firrm, Fancf, Nsmce2, Ppm1d, Radx, Reg3b, Uba1y, Pik3c2b, Map2k7, Snai1,
Cops5, Nabp2, Cflar, Adcy8, Yod1, Atp7a, Meioc, Ptgs2, Bend2, Tulp3, Faf1, Bid, Icmt, Mettl1, Ctps1, Trp63, Samtor, Tpt1, Smarcd3, Rrm2, Xrcc1, Tet1, Ube2j1, Erlec1, Lcn2,
App, Wnt16, Tbc1d7, Zfp976, Mcm2, Sec61b, Bpgm, Vps13a, Vhl, Scn7a, Akt1, B2m, Eya3, Vps72, Mc1r, Castor1, Rnf103, Mnt, Aif1, Tdp2, Pml, H13, Edem1, Ndufs6, Kras,
Fem1b, Uimc1, Cryge, Cip2a, Eef2, Slc12a6, Blm, Ier3, Rnaseh2b, Creb3, Shld2, Crygf, Htatsf1, Mylk, Rest, Foxo4, Sel1l2, Fads2, Os9, Brsk1, Csnk2a1, Ripor1, Mt1, Calr, Pms2,
Hsph1, Pgk1, Erp27, Xrn2, Tcim, Creb3l1, Man1b1, Xiap, Ect2, Pdcd10, Poll, Exo5, Htt, Recql4, Cryab, Rbbp5, Bbs10, Smc6, Mup1, Psmd10, Pmaip1, Pin1, Peli1, Stau2, Ces1d,
Prkaca, Sncg, Nhej1, Mt3, Ywhag, Prkaa1, Myod1, Mapk8ip2, Mir214, Myo6, Plk1, Foxa3, Mmp14, Rad17, Erlin1, Pyroxd1, Mcu, Spring1, Usp13, Mapk3, Nudt1, Fis1, Rnf121, Tnr, St8sia1,
Nabp1, Ttf2, Erp44, Ppp4r3c1, Pigbos1, Marchf6, Ybx1, Abcc9, Egln2, Cdc45, Cebpb, Parp16, Thbs1, Kmt5b, Tiprl, Ybx3, Chchd2, Rnf7, Wdr45b, Nek11, Derl3, Zbtb40, Kcnj8, Scly, Cdca5,
Ddit3, Gcgr, Mid1, Map1lc3b, Gpx2, Rgma, Aqp3, Scn11a, Brf2, Nox1, Ankzf1, Morf4l2, Rraga, Xrcc5, Cd44, Dnajc18, Gtf2h2, Bcl2l1, Gins3, Rad51ap1, Atf2, Aup1, Smarca5, Xrcc3, Arnt,
Cdkn3, Prkaa2, Ints3, Ero1a, Cd74, Clu, Slc8a1, Rtca, Hk3, Zfp385a, Ino80b, Rad23b, Was, Hspb8, Zfp580, Asb11, Smarcal1, Stac, Dysf, Rbbp6, Tipin, Samhd1, Ppp5c, Sgk1, Bdkrb2,
Majin, Plin2, Oxsr1, Yy1, Tmem258, Etv5, Enpp1, Gfral, Terb1, Nbn, Nfrkb, Bhlha15, Vav3, Btk, Gabarapl1, Hinfp, Nlk, Faf2, Supt7l, Hapstr1, Sycp1, Actr5, Slc1a1, Smarca4, Matn2,
Tnfaip3, Ogt, Pdx1, Smarcc2, Ngfr, Cbs, Serpinb6b, Bcl7c, Lmna, Rmi1, Rragd, Hsf2bp, Anxa1, Tert, Met, Trex1, Fgf10, Aplf, Casp1, Ercc6l, Fanci, Wnt9b, Babam1, Cdip1, Rbm24,
Cdc7, Morc2b, Gtf2h5, Gstm7, Ppef2, Dyrk3, Cul1, Parp9, Ecrg4, Ruvbl1, Mir137, Capn1, Shprh, Prap1, Rad51c, Cetn2, Nampt, Stk38, Atp2a1, Mtrex, Slc9a1, Vps41, Ddb1, Cited2, Rbm4,
Clec7a, Ripk3, Bcl3, Slco2b1, Tank, Grn, Upf1, Krt13, Kif22, Prmt6, Psenen, Msra, Pms1, Chchd6, Map2k4, Gm58354, Setx, Pdk4, Tor1a, Rnft2, Cdkn2aip, Nppa, Mmp3, Slc6a6, Cst3,
Tmed2, Sh3glb1, Ercc1, Ppp1r15a, Slc29a1, Mbd4, Fzr1, Micu1, Flna, Rnf139, Usp51, Sf3b5, Snca, Slc39a4, Slc52a3, Mta1, Ifi207, Hspa1b, Poln, Muc1, Trir, Ing3, Il6, Paqr3, Eif2b5,
Ell3, Pak1, Cd2ap, Abcd1, Tex264, Meiob, Fndc1, Vldlr, Nup62, Map2k1, Apex2, Casp3, Npas2, Acer2, Tdp1, Zfp668, Qars1, Selenos, Etaa1, Alkbh1, Top3b, Rif1, Tada2b, Nprl3, Rad9b,
Akt3, Dnajb9, Ndrg1, Crhbp, Chd4, Gpx3, Sumo1, Psap, Nkx3-1, Ilk, Nuak1, Drd2, Ankle1, Hells, Rnf168, Nsmce1, Epc2, Pparg, Trrap, Clock, Trp53inp1, Cdkn2a, Ccna2, Marchf7, Fabp1,
Gpr155, Taf9, Gnb1l, Kmt5c, Wac, Dtx3l, Pawr, Tmem129, Lamp2, Abca7, Coq7, Prelp, Ppp4r3b, Oma1, Brd7, Insig1, Jagn1, Rhbdd1, Uba1, Cert1, Hmgcr, Fbxo2, Rnf169, Zfas1, Ctc1,
Pogz, Mir29b-2, Stt3b, Gen1, Fancl, Nek1, Smc2, Hras, Cpe, Anks4b, Gfap, Rad21l, Hdac6, E2f4, H2ax, Gcn1, Ikbke, Oard1, Hmga2, Nhlrc1, Flcn, Donson, 4921509C19Rik, Hsbp1l1, Nccrp1,
Ak4, Zbtb1, Ucp2, Neurl4, Asf1a, Mdc1, Fancg, Mtch2, Tdg, Hdac5, Hmgb1, Parp8, Skp2, Fan1, Rack1, Pex13, Bcl2l12, Mir451a, Gsk3b, Dna2, Zmynd8, Stoml2, Rnf186, Nploc4, Jak2,
Bok, Ube2v1, Pten, Bcl2l10, Armt1, Rara, Abcb10, Steap3, Syf2, Sesn1, Npm1, Qrich1, Pdia3, Supt20, Ndel1, Shld1, Rassf1, Mir99a, Cirbp, Gtf2h1, Dcun1d5, Aifm2, Babam2, Sp100, Foxred2,
Hif1a, Taf5, Top3a, Mbtps1, Ppargc1a, Relb, Pin1rt1, Bfar, Uba7, Hsf1, Tspo, Dgcr8, Stat6, Sgta, Suv39h1, Npc1l1, Exd2, Fbxo27, Paxx, Csnk2a2, Mcm10, Slc12a1, Lrp1, Primpol, Mcm8,
Acd, Arpp21, Scn2a, Triap1, Map3k20, Dyrk1a, Ncoa6, Mgat3, Mir29c, Errfi1, Yap1, Prpf19, Spata22, Rnf4, Sipa1, Nrbf2, Rnf5, Slc2a1, Dot1l, Hdac1, Wrnip1, Adcyap1r1, Tifab, Nek4, Uba5,
Top2b, Recql, Casp2, Trp53bp1, Lrrc8c, Cdk2, Atxn3, Otub1, Vrk1, Myof, Atp1a1, Prkag3, Abraxas1, Il1b, Pot1a, Cenps, Smug1, Pdk3, Nlrp3, Topbp1, Sde2, Ctsl, Mir29b-1, Nacc2, Msh2,
Ntrk3, Wrn, Axin2, Ret, Dpf3, Atg4b, Tcf7l2, Apod, Eif2ak2, Ptpn11, Stc1, Dclre1a, Bcl2l11, Chd1l, Axin1, Mb, Pttg1ip, Uchl5, Cyp1b1, Ecpas, Parpbp, Hmga1, Slc25a23, Pole, Klhl15,
Dsc2, Ppp1r15b, Mir668, Nfatc4, Pias2, Ube2k, Diaph1, Rtn4rl2, Serinc3, Gsr, Adprs, Bcl7a, Kcnd2, Mtss1, Hbb-bs, Gpr37, Syvn1, Hsbp1, Casr, Ctla4, Pex14, Prkn, Tsc1, Myb, Pim1,
Uvrag, Ikbkg, Tst, Mgarp, Ube4b, Agr2, Brd4, Trip13, Erp29, Map2k6, Gins4, Prkag2, Src, Ankrd1, Gpx5, Eef1d, Brd9, Nrg1, Mcm3, Trim39, Fads1, Cav1, Nme3, Ufc1, Pacrg,
Gpx8, Polg2, Nfe2l2, Sfn, Ddx3x, Zmpste24, Serpinb6c, Mt2, Sema4c, Xpa, Ehmt2, Folr1, Pdgfra, Mdm2, Gba1, Rpap2, Pold3, Bivm, Slc39a5, Zcwpw1, Klf4, Rnase4, Grm3, Ubxn8, Aqp11,
Ficd, Tada1, Dgkz, Ucn3, Mapk15, Scamp5, Ireb2, Bcl7b, Dtl, Vapb, Phf10, D7Ertd443e, Ubxn2a, Pnkp, Paxip1, Nol3, Sirt1, Phf1, Aunip, Ing4, Cysltr1, Ptprf, Trpv1, Cdk6, Sec16a,
Ass1, Epha4, Mapk7, Blvrb, Fbxo17, Chka, Hif3a, Ubr4, Cat, Ccs, Gtf2h3, Atm, Swi5, Prkra, Wdhd1, Pck1, Kdm6b, Tnfrsf1b, Pold4, Fbxo5, Foxa1, Psme4, Alkbh2, Letm1, Rpa3,
Klhdc10, Slc2a4, Ccdc117, Ercc3, Usp19, Tmem259, Gas2l1, Mapk8ip3, Fer, Gdf15, Xab2, Lyn, Ndufa4l2, Ino80, Ttc5, Senp3, Nsmce4a, Lpcat3, Srebf1, Kat2a, Polq, Zbtb4, Kat7, Parp2, Atf3,
Nsmce3, Coro2b, Gins2, Hnrnpa1, Morc2a, Nefh, Cgas, Nefl, Kdm1a, Atr, Scimp, Shisa5, Tpr, Uaca, Mmp2, Sirt6, Serp2, Park7, Cpeb4, Usp28, Mrgbp, Crygd, Srebf2, Iffo1, Umod,
Bcl6, Setd2, Ang5, Jkamp, Clca1, Fech, Usp7, Tm7sf3, Naglu, Map3k7, Usp3, Trap1, Ero1b, Dusp10, Nod1, Stk39, Rnf146, Nfat5, Cartpt, Bax, Cdc5lrt9, Stk25, Msh5, Hpf1, Id2,
Ruvbl2, Dntt, Fbxo4, Dclre1b, Mutyh, Jmy, Nme8, Gpx1, Derl2, Ddrgk1, Ercc6, Palb2, Plin3, Marcks, Fus, Cxcl12, Cables2, Eif2a, Usp45, Tmem238l, Faap20, Map1lc3a, Dnaja3, Pdk1, Tmub1,
Dyrk2, Bcl2a1d, Rbx1, Pola1, Sod1, Afg2b, Pik3c2a, Szt2, Scarf1, Dpf2, Herc2, Atp13a2, Ifng, Ube2v2, Usp4, Vcp, Stambpl1, Parp1, Klf2, Ripk1, Rfc5, Rrm2b, Mir9-1, Ptpn1, Bod1l,
Lig1, Thbs4, Pclaf, Ticrr, Mef2c, Snai2, Cul5, Rad23a, Xrcc4, Angpt4, Ano1, Zdhhc9, Depdc5, Usp25, Kics2, Mrnip, Ddah1, Ppard, Cdk1, Fh1, Ppp2r5c, Rnf34, Fam111a, Ddr2, Angptl4,
Epc1, Srpx, Wipi2, Trim32, Plec, Grb2, Hdac9, Rnft1, Aldoa, Ercc4, Tmtc4, Tmem67, Mapkapk2, Ncoa3, Smg1, Rnaseh2c, Pik3ca, Dnaja1, Gstp1, Khdc3, Zfp277, Nipbl, Nthl1, Ddias, S100b,
Mirlet7f-2, Tnp1, Mapk8, Ednra, Nprl2, Selenok, Rcsd1, Fbxo31, Pik3c3, Cbx3, Inhbb, Penk, Fbxo22, Stk11, Inpp5f, Ino80c, Akt2, Cyren, Comp, Glrx2, Batf, Bag6, Ccdc47, Hmces, Atp2a2,
Usp22, Rad51b, Hilpda, Serpinb6a, Tgfb1, Pdia6, Becn1, Eme2, Trim28, Mdm4, Rbfox2, Zfyve26, Rad9a, Bccip, Pdcd6, Eny2, Ighmbp2, Diaph2, Dpf1, Mcmdc2, Ooep, Trpc6, Tex12, Ddx1, Gabarapl2,
Brip1, Rad54l, Ccng1, Actb, Ercc2, Top2a, Dcaf1, Eif2ak3, Yme1l1, Bcap29, Fen1, Mir7b, Rfc4, Hus1b, Nfe2l1, Wnt4, Stk19, Comt, Cetn1, Tmbim4, Parg, Morc3, Hdac10, Knl1, Plxnb2,
Prmt1, Hdac2, Ppp1r10, Rwdd3, Rpa1, Fancc, Mir30b, Ggn, Trpm2, Ncoa7, Ager, Wnk1, Ascc3, Dnaja4, Prkcg, Setd7, Egln1, Mnat1, Wdr76, Mir100, Pcbp4, Plin1, Tmem161a, Mapk13, Kcnk3,
Cbx8, H2ac25, Dmc1, Huwe1, Mbtd1, Foxm1, Usp1, Spire1, Trpv3, Actr8, Apex1, Tardbp, Ern2, Rbbp7, Ep400, Prr5l, Smyd2, Clgn, Dnajc15, Ndp, Fbxo44, Ulk1, Sfpq, Brat1, Rad54b,
Cygb, Tbl2, Slc39a7, Slc38a3, Man1a2, Pex5, Ubqln4, Map1b, Ambra1, Selenon, Faap100, Atxn7l3, Eno1, Foxp1, Arid2, Fnip1, Ifi204, Creb3l2, Eef2k, Uba6, Bak1, Epas1, Creb3l3, Zgrf1, Lncbate10,
Ier5, Ppp2cb, Prkce, Srxn1, Mlst8, Ppia, Taf4, Ppp1ca, Ubac2, Dnaja2, Terf2ip, Otud4, Pdgfd, Bcl2a1a, Sfrp1, Dab2ip, Prrx1, Hdac3, Higd1a, Tonsl, Mif, Armc5, Sar1a, Tnrc6a, Nscme3l,
Rbl2, Mtor, Edem2, Wnt2b, Dhx9, Edn1, Rnf167, Gpx6, Acaa2, Atg10, Wdr48, Mstn, Fgf1, Cab39, Ercc6l2, Uvssa, Krt20, Rptor, Herpud1, Abraxas2, Lig3, Rps27l, Hsp90b1, Prdm9, Pif1,
Rrp8, Ajuba, Fut8, Pla2g6, Tmem117, Capn3, Atp2a3, Tnc, Rad1, Fbh1, Mir199a-2, Cebpg, Taf2, Fam162a, Ptn, Rnf185, Agap3, Apoa4, Psen1, Txn1, Gpx4, Irak1, Hikeshi, Apbb1, Casp9,
Neo1, Tti1, Cib1, Aff4, Hmox2, Ppp4r2, Men1, Chek1, Bnip3l, Ccnk, Slf2, Neil1, Uchl4, Car3, Slx4, Sirt4, Gpr37l1, Map4k4, Pias4, Ubqln1, Stx2, Eif2s1, Gstm5, Eme1, Nfatc2,
Taok1, Fbxw4, Pdk2, Cdk9, Gnl1, Dclre1c, Elp6, Hsp90aa1, Mcl1, Brca2, Banf1, Pbrm1, Serpinb6d, Sgf29, Rasa3, Atad5, Yy2, Brcc3dc, E2f7, Xylt1, Ptpn2, Dnajb1, Zbtb7b, Slc25a24, Timeless,
Msh3, Fanca, Ptprk, Bdnf, Ermp1

Exact source: GO:0033554
